Disease: congenital insensitivity to pain with anhidrosis
Species: Homo sapiens
Database: Rat Genome Database disease ontology annotations
Description: A hereditary sensory and autonomic neuropathy characterized by insensitivity to pain and anhidrosis that has material basis in homozygous or compound heterozygous mutation in the NTRK1 gene on chromosome 1q23.
Identifier: DOID:0070146
Synonyms: CIPA; congenital pain insensitivity with anhidrosis; congenital sensory neuropathy with anhidrosis; familial dysautonomia type II; hereditary sensory and autonomic neuropathy 4; hereditary sensory and autonomic neuropathy IV
Parent terms: is a hereditary sensory and autonomic neuropathy; is a autosomal recessive disease; is a anhidrosis; is a Congenital Pain Insensitivity
Evidence codes: IAGP association of genotype and phenotype; ISS sequence or structural similarity

Genes annotated directly (1):
- NTRK1 (neurotrophic receptor tyrosine kinase 1): IAGP from ClinVar; IAGP from OMIM; IAGP from ClinVar PMID:0233776; 13 more
